# ZNF571 (zinc finger protein 571)

Organism: Homo sapiens
Source: DoRothEA, low-confidence levels D and E
Confidence scale: A (highest, curated) to E (lowest, predicted from motifs or co-expression)

Confidence E, positive mode of regulation (137):
- TUBE1 (tubulin epsilon 1)
- KRABD4 (KRAB domain containing 4)
- PPT2 (palmitoyl-protein thioesterase 2)
- ATXN3 (ataxin 3)
- TIAM2 (TIAM Rac1 associated GEF 2)
- CEP97 (centrosomal protein 97)
- PPP4R3A (protein phosphatase 4 regulatory subunit 3A)
- ZNF506 (zinc finger protein 506)
- ZNF875 (zinc finger protein 875)
- CLK1 (CDC like kinase 1)
- ZNF512 (zinc finger protein 512)
- ZNF141 (zinc finger protein 141)
- STX16 (syntaxin 16)
- LRCH3 (leucine rich repeats and calponin homology domain containing 3)
- ZFP62 (ZFP62 zinc finger protein)
- BRD10 (bromodomain containing 10)
- ZNF548 (zinc finger protein 548)
- PIBF1 (progesterone immunomodulatory binding factor 1)
- ASB3 (ankyrin repeat and SOCS box containing 3)
- ZNF616 (zinc finger protein 616)
- TDRD3 (tudor domain containing 3)
- ZNF254 (zinc finger protein 254)
- GLIPR1L2 (GLIPR1 like 2)
- BLOC1S5 (biogenesis of lysosomal organelles complex 1 subunit 5)
- NSUN6 (NOP2/Sun RNA methyltransferase 6)
- EMSY (EMSY transcriptional repressor, BRCA2 interacting)
- GPBP1 (GC-rich promoter binding protein 1)
- ZNF529 (zinc finger protein 529)
- TRA2A (transformer 2 alpha homolog)
- ZBTB26 (zinc finger and BTB domain containing 26)
- DXO (decapping exoribonuclease)
- BRAF (B-Raf proto-oncogene, serine/threonine kinase)
- HERC4 (HECT and RLD domain containing E3 ubiquitin protein ligase 4)
- ZNF248 (zinc finger protein 248)
- PHF10 (PHD finger protein 10)
- KIF27 (kinesin family member 27)
- PRMT9 (protein arginine methyltransferase 9)
- CRBN (cereblon)
- ZNF630 (zinc finger protein 630)
- RUFY2 (RUN and FYVE domain containing 2)
- LUC7L (LUC7 like)
- CCDC30 (coiled-coil domain containing 30)
- CLEC2D (C-type lectin domain family 2 member D)
- ZNF420 (zinc finger protein 420)
- ZNF184 (zinc finger protein 184)
- ANKRD46 (ankyrin repeat domain 46)
- ZNF140 (zinc finger protein 140)
- SS18L1 (SS18L1 subunit of BAF chromatin remodeling complex)
- BBS9 (Bardet-Biedl syndrome 9)
- ZCCHC7 (zinc finger CCHC-type containing 7)
- E2F5 (E2F transcription factor 5)
- TCP10L (t-complex 10 like)
- KPNA5 (karyopherin subunit alpha 5)
- ZNF260 (zinc finger protein 260)
- MPHOSPH8 (M-phase phosphoprotein 8)
- NSD3 (nuclear receptor binding SET domain protein 3)
- DCUN1D4 (defective in cullin neddylation 1 domain containing 4)
- C12orf76 (chromosome 12 open reading frame 76)
- ZFP30 (ZFP30 zinc finger protein)
- ZNF615 (zinc finger protein 615)
- ZNF527 (zinc finger protein 527)
- ORC4 (origin recognition complex subunit 4)
- ZMYM5 (zinc finger MYM-type containing 5)
- TIAL1 (TIA1 cytotoxic granule associated RNA binding protein like 1)
- MORC3 (MORC family CW-type zinc finger 3)
- ZNF461 (zinc finger protein 461)
- ZNF84 (zinc finger protein 84)
- AGBL3 (AGBL carboxypeptidase 3)
- PHC1 (polyhomeotic homolog 1)
- SMC6 (structural maintenance of chromosomes 6)
- RSRP1 (arginine and serine rich protein 1)
- MITD1 (microtubule interacting and trafficking domain containing 1)
- TBCK (TBC1 domain containing kinase)
- FAM227B (family with sequence similarity 227 member B)
- CCDC66 (coiled-coil domain containing 66)
- ZFP90 (ZFP90 zinc finger protein)
- RASA2 (RAS p21 protein activator 2)
- ZNF717 (zinc finger protein 717)
- ZSCAN26 (zinc finger and SCAN domain containing 26)
- ZNF595 (zinc finger protein 595)
- KLHL28 (kelch like family member 28)
- ZNF17 (zinc finger protein 17)
- NAPB (NSF attachment protein beta)
- ZNF383 (zinc finger protein 383)
- IGIP (IgA inducing protein)
- ZFP14 (ZFP14 zinc finger protein)
- TMEM260 (transmembrane protein 260)
- SCAI (suppressor of cancer cell invasion)
- ZNF471 (zinc finger protein 471)
- R3HDM2 (R3H domain containing 2)
- RBM39 (RNA binding motif protein 39)
- ZBTB1 (zinc finger and BTB domain containing 1)
- ZNF443 (zinc finger protein 443)
- SLC30A4 (solute carrier family 30 member 4)
- ZSCAN30 (zinc finger and SCAN domain containing 30)
- ZFP82 (ZFP82 zinc finger protein)
- ZNF585A (zinc finger protein 585A)
- FAM149B1 (family with sequence similarity 149 member B1)
- ICE2 (interactor of little elongation complex ELL subunit 2)
- RCHY1 (ring finger and CHY zinc finger domain containing 1)
- CLK3 (CDC like kinase 3)
- NPIPA1 (nuclear pore complex interacting protein family member A1)
- ZDBF2 (zinc finger DBF-type containing 2)
- ZNF638 (zinc finger protein 638)
- DMTF1 (cyclin D binding myb like transcription factor 1)
- ZNF891 (zinc finger protein 891)
- ZNF568 (zinc finger protein 568)
- TRMT10B (tRNA methyltransferase 10B)
- ZBTB25 (zinc finger and BTB domain containing 25)
- RSBN1L (round spermatid basic protein 1 like)
- N4BP2L2 (NEDD4 binding protein 2 like 2)
- STIM2 (stromal interaction molecule 2)
- PCID2 (PCI domain containing 2)
- ZNF566 (zinc finger protein 566)
- THOC1 (THO complex subunit 1)
- CEP95 (centrosomal protein 95)
- LRRC37B (leucine rich repeat containing 37B)
- PSIP1 (PC4 and SRSF1 interacting protein 1)
- ZNF808 (zinc finger protein 808)
- POGZ (pogo transposable element derived with ZNF domain)
- MTF2 (metal response element binding transcription factor 2)
- SNAPC3 (small nuclear RNA activating complex polypeptide 3)
- ZNF540 (zinc finger protein 540)
- ZNF250 (zinc finger protein 250)
- ZNF567 (zinc finger protein 567)
- PAPOLG (poly(A) polymerase gamma)
- STAU2 (staufen double-stranded RNA binding protein 2)
- ZNF607 (zinc finger protein 607)
- ZNF721 (zinc finger protein 721)
- PRPF39 (pre-mRNA processing factor 39)
- ATF2 (activating transcription factor 2)
- SLC35E2B (solute carrier family 35 member E2B)
- ZNF91 (zinc finger protein 91)
- ZNF586 (zinc finger protein 586)
- ZNF10 (zinc finger protein 10)
- ZNF227 (zinc finger protein 227)
- DCAF17 (DDB1 and CUL4 associated factor 17)
